# DG(24:1n9/0:0/18:3n3)

Organism: Homo sapiens
Source: Harmonizome dataset HMDB Metabolites of Enzymes
Set type: metabolite
Association: protein-metabolite associations by manual literature curation
Measurement: association by literature curation

Genes (108):
AGK, AKAP13, ARAF, ARHGAP29, ARHGAP45, ARHGEF2, ARHGEF28, AWAT1, AWAT2, BRAF, CDC42BPA, CDC42BPB, CDC42BPG, CDIPT, CDS1, CDS2, CEL, CHPT1, CIT, DAGLA, DAGLB, DEF8, DGAT1, DGAT2, DGAT2L6,
DGKA, DGKB, DGKD, DGKE, DGKG, DGKH, DGKI, DGKK, DGKQ, GAL3ST1, GMIP, KSR1, KSR2, LIPC, LIPE, LIPF, LIPG, LPL, MOGAT1, MOGAT2, MOGAT3, MYO9B, PCYT1A, PGS1, PITPNM1,
PLCB1, PLCB2, PLCB3, PLCB4, PLCD1, PLCD3, PLCD4, PLCE1, PLCG1, PLCG2, PLCH1, PLCH2, PLCZ1, PLEKHM1, PLEKHM3, PLPP1, PLPP2, PLPP3, PNLIP, PNLIPRP1, PNLIPRP2, PNLIPRP3, PNPLA2, PNPLA3, PNPLA4,
PRKCA, PRKCB, PRKCD, PRKCE, PRKCG, PRKCH, PRKCI, PRKCQ, PRKCZ, PRKD1, PRKD2, PRKD3, RAF1, RAPGEF2, RASGRP1, RASGRP2, RASGRP4, RASSF1, ROCK1, ROCK2, SGMS1, SGMS2, SLC27A1, STAC3, TNS2,
TRPC3, TRPC6, TRPC7, UNC13A, UNC13B, UNC13C, VAV2, VAV3

Link: http://www.hmdb.ca/metabolites/HMDB56276
